Schizothorax prenanti: curated Gene Ontology annotations
Source: UniProt-GOA
Evidence codes: ISS sequence or structural similarity

cytoplasm (cellular component, GO:0005737)
- Hsp70 (Heat shock cognate 71 kDa protein): located in, ISS (part of liver)

nucleus (cellular component, GO:0005634)
- Hsp70: located in, ISS (part of liver)
